microRNA set: GO0047617 acyl coa hydrolase activity
Species: Homo sapiens
Database: miEAA, miRWalk GO mature

microRNAs (5):
- hsa-miR-124-3p
- hsa-miR-16-5p
- hsa-miR-17-5p
- hsa-miR-335-5p
- hsa-miR-7-5p
